Organism: Homo sapiens
Source: Rat Genome Database disease ontology annotations
Evidence codes: IAGP association of genotype and phenotype

Genes annotated directly (1):
- TSC2 (TSC complex subunit 2): IAGP from ClinVar PMID:10205261; IAGP from ClinVar PMID:25741868

Disease: Cardiac Rhabdomyoma
This is a well circumscribed benign tumor arising from cardiac muscle. It usually affects children and may be present in the fetus.
Identifier: DOID:9006426
Synonyms: heart rhabdomyoma
Parent terms: is a cardiovascular organ benign neoplasm; is a Rhabdomyoma; is a Heart Neoplasms
